Organism: Caenorhabditis elegans
Source: WormEnrichr library Coexpression Predicted GO Biological Process 2018
Set type: genes predicted for the term from their co-expression with genes already linked to it

Genes (173):
aat-5, abts-3, ace-2, acy-3, aex-3, aldo-1, amt-3, atf-4, atgp-1, B0198.3, bar-1, bbs-8, bug-1, cab-1, camt-1, ccb-1, ccch-1, cccp-1, cdk-14, cdka-1, ceh-18, ceh-24, ceh-31, cfi-1, cha-1,
che-2, cka-2, ckr-2, clip-1, clp-4, cmk-1, cpna-1, cpna-5, daf-5, deb-1, dgk-1, dlk-1, dop-2, dop-5, dyc-1, dyn-1, eat-4, eat-6, egl-10, egl-19, egl-21, egl-44, egl-8, exc-5, exc-7,
F10E7.9, F21D12.3, F25E2.3, F26E4.3, F54C9.7, fbxl-1, flp-1, frm-3, gap-1, gar-1, gar-2, gbb-1, gbb-2, gcy-22, glc-3, gpa-17, gpa-3, gpa-7, gpcp-1, gpd-2, gpd-3, grk-2, hacl-1, hda-4, hif-1,
hlh-30, ida-1, ikb-1, ist-1, jnk-1, jph-1, jun-1, K09E9.4, kcc-2, kin-1, kin-2, kin-29, klu-2, lad-2, let-756, lfe-2, lgc-39, lgc-50, lgc-56, lim-4, lin-14, lin-18, lin-2, M03C11.1, madd-4,
madf-9, marc-5, mdl-1, mec-1, mef-2, mgl-2, mgl-3, mlk-1, mrp-1, nca-2, ncr-1, ncx-4, nep-2, nhr-6, nkb-1, nlg-1, nlp-14, npr-28, olrn-1, osm-12, pde-1, pde-4, pde-6, pdfr-1, plc-1,
ptl-1, qui-1, rab-3, rbf-1, rimb-1, saeg-1, sbt-1, sem-4, slo-1, slo-2, snf-3, snt-4, soc-2, sol-1, sulp-8, syd-1, syx-2, tax-6, tbc-8, tom-1, tpa-1, trk-1, trp-1, trp-2, tyra-3,
ubc-8, unc-10, unc-103, unc-104, unc-13, unc-14, unc-18, unc-2, unc-36, unc-43, unc-49, unc-53, unc-58, unc-64, unc-7, unc-79, unc-80, unc-83, unc-86, unc-9, vhp-1, Y70G10A.3, zfh-2

Set: response to reactive oxygen species (GO:0000302)
